Organism: Gallus gallus
Source: Gene Ontology annotations
Aspect: molecular function
Evidence codes: IBA biological aspect of ancestor; IEA electronic annotation; ISS sequence or structural similarity

Genes annotated directly (4):
- DGAT2: enables, IEA; IBA
- TMEM68 (transmembrane protein 68): enables, IEA; ISS
- LOC112533497: enables, IBA
- MOGAT1: enables, IBA; IEA

GO term: diacylglycerol O-acyltransferase activity
Catalysis of the reaction: acyl-CoA + 1,2-diacylglycerol = CoA + triacylglycerol.
Identifier: GO:0004144
Parent terms: is a acylglycerol O-acyltransferase activity
